commitment of neuronal cell to specific neuron type in forebrain
Rattus norvegicus, Gene Ontology annotations

The commitment of neuronal precursor cells to become specialized types of neurons in the forebrain.

Identifier: GO:0021902
Parent terms: is a forebrain neuron fate commitment
Aspect: biological process
Evidence codes: IBA biological aspect of ancestor; ISO sequence orthology

Genes annotated directly (1):
- Tbr1 (T-box brain transcription factor 1): acts upstream of or within, ISO | involved in, IBA

Genes annotated directly: acts upstream of or within, ISO (5):
Ascl1 Bcl11b Fezf2 Gata2 Pax6
